Organism: Candida albicans SC5314
Source: Gene Ontology annotations
Aspect: biological process
Evidence codes: IBA biological aspect of ancestor

Genes annotated directly: involved in, IBA (21):
- BMS1 (GTPase)
- CAALFM_C109710CA (uncharacterized protein)
- CAALFM_C110880WA (snoRNA-binding rRNA-processing protein)
- CAALFM_C114080WA (snoRNA-binding rRNA-processing protein)
- CAALFM_C200410CA (ATP-dependent RNA helicase)
- CAALFM_C306370CA (uncharacterized protein)
- CAALFM_C405650WA (uncharacterized protein)
- CAALFM_C504910WA (uncharacterized protein)
- CAALFM_CR06840WA (rRNA-binding ribosome biosynthesis protein)
- CAALFM_CR07030CA (rRNA-processing protein)
- CAALFM_CR10470CA (rRNA-processing protein)
- ENP2 (ribosome biosynthesis protein)
- PWP2 (snoRNA-binding rRNA-processing protein)
- RPS13 (40S ribosomal protein uS15)
- RPS16A (40S ribosomal protein uS9)
- SAS10 (rRNA-processing protein)
- SOF1 (rRNA-processing protein)
- TSR1 (Tsr1p)
- TSR2 (Tsr2p)
- UTP4 (Utp4p)
- UTP5 (Utp5p)

Further genes annotated to more specific terms (10):
- CAALFM_C104040CA (RNA-binding RNA processing protein)
- CAALFM_C302350WA (uncharacterized protein)
- CAALFM_C302840WA (RNA-binding protein)
- CAALFM_C502070CA (RNA-binding ATPase activator)
- CAALFM_CR03200CA (ribonuclease P/MRP protein subunit)
- RCL1 (rRNA-processing endoribonuclease)
- RPP1 (RNA-binding RNA processing protein)
- RPS21B (40S ribosomal protein eS21)
- RRS1 (Rrs1p)
- UTP13 (Utp13p)

GO term: maturation of SSU-rRNA from tricistronic rRNA transcript (SSU-rRNA, 5.8S rRNA, LSU-rRNA)
Any process involved in the maturation of a precursor Small SubUnit (SSU) ribosomal RNA (rRNA) molecule into a mature SSU-rRNA molecule from the pre-rRNA molecule originally produced as a tricistronic rRNA transcript that contains the Small Subunit (SSU) rRNA, 5.8S rRNA, and the Large Subunit (LSU) in that order from 5' to 3' along the primary transcript.
Identifier: GO:0000462
Parent terms: is a maturation of SSU-rRNA
Child terms with annotated genes: endonucleolytic cleavage in ITS1 to separate SSU-rRNA from 5.8S rRNA and LSU-rRNA from tricistronic rRNA transcript (SSU-rRNA, 5.8S rRNA, LSU-rRNA) (9); endonucleolytic cleavage to generate mature 3'-end of SSU-rRNA from (SSU-rRNA, 5.8S rRNA, LSU-rRNA) (1); endonucleolytic cleavage to generate mature 5'-end of SSU-rRNA from (SSU-rRNA, 5.8S rRNA, LSU-rRNA) (3); endonucleolytic cleavage in 5'-ETS of tricistronic rRNA transcript (SSU-rRNA, 5.8S rRNA, LSU-rRNA) (4)
